Organism: Danio rerio
Source: Alliance of Genome Resources disease annotations
Evidence codes: IEA electronic annotation

Associated genes (2):
- cad (carbamoyl-phosphate synthetase 2, aspartate transcarbamylase, and dihydroorotase): implicated via orthology, IEA based on pyr-1 (Cel)
- cps1 (carbamoyl-phosphate synthase 1, mitochondrial): implicated via orthology, IEA based on CPS1 (Hsa), Cps1 (Mmu)

Disease: carbamoyl phosphate synthetase I deficiency disease
A urea cycle disorder that involves accumulation of ammonia in the blood.
Identifier: DOID:9280
Synonyms: Carbamoyl Phosphate Synthase (Ammonia) Deficiency Disease; carbamoyl phosphate synthase 1 deficiency; carbamoyl phosphate synthase 1 deficiency disease; Carbamoyl Phosphate Synthase 1 Deficiency Disease (Ornithine Carbamoyl Phosphate Deficiency); CARBAMOYL-PHOSPHATE SYNTHASE I DEFICIENCY; Carbamoyl-Phosphate Synthase I Deficiency Disease (Ornithine Carbamoyl Phosphate Deficiency)
Parent terms: is a autosomal recessive disease; is a mitochondrial metabolism disease; is a urea cycle disorder
